Organism: Homo sapiens
Source: Harmonizome dataset MotifMap Predicted Transcription Factor Targets
Set type: transcription factor
Association: target gene-transcription factor associations predicted using known transcription factor binding site motifs
Measurement: association by computational motif search

Genes (133):
- AKAP1 (A-kinase anchoring protein 1)
- AKIRIN1 (akirin 1)
- ALG6 (ALG6 alpha-1,3-glucosyltransferase)
- AMIGO3 (adhesion molecule with Ig like domain 3)
- ANK2 (ankyrin 2)
- ARID1A (AT-rich interaction domain 1A)
- ARID4A (AT-rich interaction domain 4A)
- ARK2C (arkadia (RNF111) C-terminal like ring finger ubiquitin ligase 2C)
- ASIC4 (acid sensing ion channel subunit family member 4)
- ATP2B4 (ATPase plasma membrane Ca2+ transporting 4)
- ATXN7 (ataxin 7)
- ATXN7L2 (ataxin 7 like 2)
- BSND (barttin CLCNK type accessory subunit beta)
- CA7 (carbonic anhydrase 7)
- CARTPT (CART prepropeptide)
- CBFA2T2 (CBFA2/RUNX1 partner transcriptional co-repressor 2)
- CBX2 (chromobox 2)
- CCDC102B (coiled-coil domain containing 102B)
- CCDC159 (coiled-coil domain containing 159)
- CCDC25 (coiled-coil domain containing 25)
- CCN3 (cellular communication network factor 3)
- CCN5 (cellular communication network factor 5)
- CLDN15 (claudin 15)
- COL1A2 (collagen type I alpha 2 chain)
- COL25A1 (collagen type XXV alpha 1 chain)
- CPEB4 (cytoplasmic polyadenylation element binding protein 4)
- CREB5 (cAMP responsive element binding protein 5)
- CYLD (CYLD lysine 63 deubiquitinase)
- DISP3 (dispatched RND transporter family member 3)
- DNAH1 (dynein axonemal heavy chain 1)
- EIF2A (eukaryotic translation initiation factor 2A)
- ESPN (espin)
- ESR2 (estrogen receptor 2)
- EVA1C (eva-1 homolog C)
- FGF11 (fibroblast growth factor 11)
- FGF17 (fibroblast growth factor 17)
- FGF18 (fibroblast growth factor 18)
- FLJ40194 (uncharacterized FLJ40194)
- FRMD4B (FERM domain containing 4B)
- FXYD7 (FXYD domain containing ion transport regulator 7)
- GALT (galactose-1-phosphate uridylyltransferase)
- GARIN1B (golgi associated RAB2 interactor 1B)
- GCHFR (GTP cyclohydrolase I feedback regulator)
- GDPD2 (glycerophosphodiester phosphodiesterase domain containing 2)
- GULP1 (GULP PTB domain containing engulfment adaptor 1)
- HBP1 (HMG-box transcription factor 1)
- HIPK1 (homeodomain interacting protein kinase 1)
- IGFBP4 (insulin like growth factor binding protein 4)
- IGSF9B (immunoglobulin superfamily member 9B)
- IL11RA (interleukin 11 receptor subunit alpha)
- IQCF6 (IQ motif containing F6)
- KIAA0894
- KIRREL3-AS2 (KIRREL3 antisense RNA 2)
- KLHDC8B (kelch domain containing 8B)
- LINC00486 (long independently transcribed non-coding RNA 486)
- LINC02817 (long independently transcribed non-coding RNA 2817)
- LMNA (lamin A/C)
- LOC145845 (uncharacterized LOC145845)
- LRRTM1 (leucine rich repeat transmembrane neuronal 1)
- MAN1A1 (mannosidase alpha class 1A member 1)
- MBNL2 (muscleblind like splicing regulator 2)
- MEX3A (mex-3 RNA binding family member A)
- MIR1203 (microRNA 1203)
- MIR1915 (microRNA 1915)
- MIR3193 (microRNA 3193)
- MIR365A (microRNA 365a)
- MIR3666 (microRNA 3666)
- MIR4268 (microRNA 4268)
- MIR5192 (microRNA 5192)
- MIR548AV (microRNA 548av)
- MIR5695 (microRNA 5695)
- MKLN1 (muskelin 1)
- MOSPD1 (motile sperm domain containing 1)
- MRPL34 (mitochondrial ribosomal protein L34)
- MRPS18A (mitochondrial ribosomal protein S18A)
- MSRA (methionine sulfoxide reductase A)
- MYBL2 (MYB proto-oncogene like 2)
- NAV2 (neuron navigator 2)
- NFIA (nuclear factor I A)
- NHSL3 (NHS like 3)
- NLGN3 (neuroligin 3)
- PBX1 (PBX homeobox 1)
- PBX3 (PBX homeobox 3)
- PCDH9 (protocadherin 9)
- PDIA3 (protein disulfide isomerase family A member 3)
- PDZRN4 (PDZ domain containing ring finger 4)
- PIPOX (pipecolic acid and sarcosine oxidase)
- PLS3 (plastin 3)
- PLXNC1 (plexin C1)
- PODN (podocan)
- POLR3G (RNA polymerase III subunit G)
- POU2F2 (POU class 2 homeobox 2)
- PPM1D (protein phosphatase, Mg2+/Mn2+ dependent 1D)
- PPP1R12B (protein phosphatase 1 regulatory subunit 12B)
- PRXL2A (peroxiredoxin like 2A)
- RAB3IL1 (RAB3A interacting protein like 1)
- RARA (retinoic acid receptor alpha)
- RBM10 (RNA binding motif protein 10)
- REM2 (RRAD and GEM like GTPase 2)
- REPS2 (RALBP1 associated Eps domain containing 2)
- RERE (arginine-glutamic acid dipeptide repeats)
- ROGDI (rogdi atypical leucine zipper)
- RXRB (retinoid X receptor beta)
- SAMD12-AS1 (SAMD12 antisense RNA 1)
- SCOC (short coiled-coil protein)
- SEMA4C (semaphorin 4C)
- SLC26A7 (solute carrier family 26 member 7)
- SLC2A4 (solute carrier family 2 member 4)
- SLC38A3 (solute carrier family 38 member 3)
- SLEAR (STAT1 regulated ILF2 complex interacting lncRNA)
- SOBP (sine oculis binding protein homolog)
- SOX2-OT (SOX2 overlapping transcript)
- SPAG5 (sperm associated antigen 5)
- SPRED1 (sprouty related EVH1 domain containing 1)
- SYT8 (synaptotagmin 8)
- TGIF2 (TGFB induced factor homeobox 2)
- TGIF2-RAB5IF (TGIF2-RAB5IF readthrough)
- THTPA (thiamine triphosphatase)
- TIPARP (TCDD inducible poly(ADP-ribose) polymerase)
- TOX2 (TOX high mobility group box family member 2)
- TPM2 (tropomyosin 2)
- TSPOAP1-AS1 (TSPOAP1, SUPT4H1 and RNF43 antisense RNA 1)
- TUFT1 (tuftelin 1)
- UNC13C (unc-13 homolog C)
- UPB1 (beta-ureidopropionase 1)
- UQCRC1 (ubiquinol-cytochrome c reductase core protein 1)
- VEGFA (vascular endothelial growth factor A)
- WBP4 (WW domain binding protein 4)
- WDR74 (WD repeat domain 74)
- WNT7B (Wnt family member 7B)
- XPR1 (xenotropic and polytropic retrovirus receptor 1)
- ZBTB37 (zinc finger and BTB domain containing 37)
- ZMAT4 (zinc finger matrin-type 4)

Set: NF-1
